Large Beaked Nose
Homo sapiens, Harmonizome dataset DisGeNET Gene-Disease Associations

Link: https://www.disgenet.org/browser/0/1/0/C4025579
Set type: disease
Association: gene-disease associations curated from genetic association studies
Measurement: genetic association by data aggregation from genome-wide association and other genetic association studies

Genes (13):
- TREX1 (three prime repair exonuclease 1)
- ERCC2 (ERCC excision repair 2, TFIIH core complex helicase subunit)
- IFIH1 (interferon induced with helicase C domain 1)
- ADAR (adenosine deaminase RNA specific)
- ASPH (aspartate beta-hydroxylase)
- RNASEH2C (ribonuclease H2 subunit C)
- LIG4 (DNA ligase 4)
- XRCC4 (X-ray repair cross complementing 4)
- SAMHD1 (SAM and HD domain containing deoxynucleoside triphosphate triphosphohydrolase 1)
- POLR3A (RNA polymerase III subunit A)
- RNASEH2B (ribonuclease H2 subunit B)
- RNASEH2A (ribonuclease H2 subunit A)
- CEP152 (centrosomal protein 152)
